# Chromosomal passenger complex

Organism: Homo sapiens
Source: HGNC gene groups

Members (4):
- CDCA8 (cell division cycle associated 8)
- INCENP (inner centromere protein)
- BIRC5 (baculoviral IAP repeat containing 5)
- AURKB (aurora kinase B)

Identifier: HGNC group 1338
